Organism: Homo sapiens
Source: Harmonizome dataset HMDB Metabolites of Enzymes
Set type: metabolite
Association: protein-metabolite associations by manual literature curation
Measurement: association by literature curation

Genes (24):
CYP2C19, ADRA1D, CHRM4, CACNA1D, ADRA1B, CYP3A5, CACNB2, CYP3A4, CYP2C9, CHRM5, CHRM2, CACNA2D1, PDE1B, PDE1A, CYP2E1, CYP2C8, CYP2B6, CALM1, CYP2D6, ABCB1, CHRM1, CACNA1C, ADRA1A, CHRM3

Gene list: Nicardipine
Link: http://www.hmdb.ca/metabolites/HMDB14760
